Phenotype: abnormal brain artery topology
Species: Mus musculus
Database: Mouse Genome Informatics, Mammalian Phenotype annotations of single-gene genotypes
Description: abnormal position of the arteries of the brain in relation to other structures
Identifier: MP:0020483
Parent terms: is a abnormal brain vascular topology

Genes whose perturbation gives this phenotype (2):
- Adamts3 (ADAM metallopeptidase with thrombospondin type 1 motif 3): Adamts3<tm1b(KOMP)Wtsi>/Adamts3<tm1b(KOMP)Wtsi>
- Brd2 (bromodomain containing 2): Brd2<em1(IMPC)Wtsi>/Brd2<em1(IMPC)Wtsi>
